microRNA set: Hypersensitivity reaction type ii disease
Species: Homo sapiens
Database: miEAA, MNDR precursor

microRNAs (3):
hsa-let-7i hsa-let-7e hsa-let-7g
